# GO0015250 water channel activity

Organism: Rattus norvegicus
Source: miEAA, miRWalk GO mature

microRNAs (6):
- rno-miR-100-5p
- rno-miR-223-3p
- rno-miR-30a-3p
- rno-miR-383-5p
- rno-miR-99a-5p
- rno-miR-99b-5p
